# NR2C2 (nuclear receptor subfamily 2 group C member 2)

Organism: Homo sapiens
Source: ChEA3 tissue library, muscle
Content: genes co-expressed with the factor in samples of this tissue

Co-expressed genes (300):
HECTD4, SETD2, NKTR, USP34, KMT2C, PHC3, NHLRC2, MON2, PHIP, ASH1L, MDM4, MKLN1, ATAD2B, KMT2A, NF1, UBN2, MARCHF6, DICER1, RAB11FIP1P1, GPATCH2L, BPTF, TET2, OGT, ALMS1, ZBTB37,
CHD9, KANSL1, HELZ, INO80D, MYO9A, SYNRG, BRAF, RALGAPA1, ARID1B, BAZ2B, BRWD1, WDFY3, LATS1, ZNF507, MED13L, ATG2B, HOOK3, DOP1A, MYSM1, NCOR1, ZNF292, SPG11, NAA25, BIRC6, KAT6A,
CPLANE1, ARHGEF12, UBR5, NIPBL, TAF1, SP1, ZNF207, RICTOR, MED13, ZNF587, LNPEP, MAP3K2, SON, SMG1, DMXL1, LCOR, NCOA2, BLTP1, DMTF1, LRIG2, RP11-274B21.1, ZC3H11A, SCAF11, RBM12B, ARID2,
SMAD4, AGO3, DNHD1, KMT2E, DENND11, PIKFYVE, ZNF782, ATXN7, SENP6, CRYBG3, MDN1, ICE1, ANKRD17, CEP95, ZNF236, N4BP2L2, ELK4, DCAF16, LRCH3, CNOT6L, GAPVD1, VPS13D, FAM135A, BTBD7, ATF7IP,
ZBTB20, ZNF814, TUT4, POU2F1, NSD1, HUWE1, VPS13C, DMD, HYCC2, SYNE1, AKAP9, ZNF655, NAIP, TNRC6A, ZKSCAN8, LRBA, C2CD5, INPP4A, MTR, RAPGEF6, CHD2, ZNF264, HMBOX1, PCNX1, RALGAPB,
ZDHHC21, ZBED6, POGZ, NFIA, RC3H1, MBD5, ZNF780B, VPS13B, SMG1P1, TTBK2, NFAT5, PPP1R9A, HIPK1, RIF1, WDR33, BRD10, UBR4, PBRM1, RP11-1023L17.1, CDK13, PDS5B, DIP2A, PTBP2, FANCC, RFX3,
MGA, TRIP12, LRP6, DYRK1A, TAS2R30, ANKRD36, CEP350, MYCBP2, TNRC6B, HIPK3, CARF, ANKHD1, ZNF514, DNAH1, KANSL1L, WDR7, VPS13A, TRIM33, STARD9, HEATR5B, SCAF8, ARFGEF1, ELF2, YTHDC2, ZFYVE16,
HERC2P9, PLEKHM3, NBEA, ZNF407, MRTFB, BDP1, SMG1P3, MTX3, HTT, AC092881.1, RBM26, PPP6R3, SMG1P5, LIFR, TCF4, LRRC37A2, CHD6, LIG3, PUM2, ARHGAP32, WDR27, PCDHGB8P, SPEN, RREB1, DENND4A,
ANKRD12, ATXN1, VPS54, KMT5B, ATRX, ZNF638, MPV17L, ARIH1, SREK1, DLG2, DENND4C, RNF19A, SCAI, DOCK9, ZNF652, XIAP, TARBP1, BMPR1A, MLANA, XRN1, PIAS2, ZNF417, TNKS, EPC1, ASXL2,
ZNF248, TASOR2, QSER1, EP300, PCF11, FRYL, UTRN, LONP2, RBM5, ARHGAP5, PNISR, CENPC, NFIB, CLOCK, DDX6, ZNF460, RNF169, BMP2KL, RNPC3, TMEM14EP, ZNF644, SPATA31G1, SHPRH, DDX17, SECISBP2,
TRRAP, ZMAT1, AKAP13, ZNF398, APC, CLASP1, EMSY, RFX7, ICE2, NPIPB4, RP11-157K17.5, ZMYM2, BMS1P1, ZNF606, CROCCP3, ZNF767P, ESYT3, CDS2, SMAD2, SSBP2, NCOA1, SMG1P4, NUFIP2, DHX36, PCM1,
SLC60A2, RP11-9J18.1, GARNL3, RTTN, FBXL20, SPAG9, SYT2, CARINH, PCDHGA8, DGKH, ERCC6L2, USP9X, RP11-315D13.1, CEP192, TMEM168, ZBTB10, TMEM33, ZNF721, PCDHGB9P, BICRAL, CELF1, AFF4, OTULIN, SETX, RP11-213G2.3
